# histone H3K4 monomethyltransferase activity

Organism: Gallus gallus
Source: Gene Ontology annotations
Aspect: molecular function
Evidence codes: IBA biological aspect of ancestor; IEA electronic annotation

Catalysis of the reaction: L-lysyl4-[histone H3] + S-adenosyl-L-methionine = H+ + N6-methyl-L-lysyl4-[histone H3] + S-adenosyl-L-homocysteine. This reaction is the addition of a single methyl group to the unmethylated lysine residue at position 4 of histone H3, producing histone H3K4me.

Genes annotated directly (5):
- KMT2A (lysine methyltransferase 2A): enables, IEA
- KMT2C (lysine methyltransferase 2C): enables, IEA; IBA
- KMT2D (lysine methyltransferase 2D): enables, IEA; IBA
- SETD4 (SET domain containing 4): enables, IEA
- SETD7 (SET domain containing lysine methyltransferase 7): enables, IEA

Identifier: GO:0140945
Synonyms: histone H3K4 monomethylase activity; histone lysine N-monomethyltransferase activity (H3-K4 specific)
Parent terms: is a histone H3K4 methyltransferase activity
